Curated Gene Ontology annotations of one organism
Evidence codes: ISS sequence or structural similarity

double-stranded DNA binding (molecular function, GO:0003690)
- MP (Movement protein): enables, ISS

host cytoskeleton (cellular component, GO:0044163)
- MP: located in, ISS

Organism: Tobacco mosaic virus strain OM
